# enteroendocrine cell of posterior adult midgut epithelium

Organism: Drosophila melanogaster
Source: FlyBase phenotype annotations (phenotypic class, or the anatomical structure affected)

Enteroendocrine cell of the posterior adult midgut epithelium.

Genes whose perturbation gives this phenotype (2):
- GATAe (GATAe): GATAe<1> (somatic clone) PMID:26719127
- Sara (Smad anchor for receptor activation): Sara<12> (somatic clone) PMID:24803650

Identifier: FBbt:00110207
Parent terms: is a adult enteroendocrine cell; part of adult posterior midgut epithelium; part of adult posterior midgut
